# skeletal muscle tissue development

Organism: Sus scrofa
Source: Gene Ontology annotations
Aspect: biological process
Evidence codes: IBA biological aspect of ancestor; IEA electronic annotation; ISS sequence or structural similarity

The developmental sequence of events leading to the formation of adult skeletal muscle tissue. The main events are: the fusion of myoblasts to form myotubes that increase in size by further fusion to them of myoblasts, the formation of myofibrils within their cytoplasm and the establishment of functional neuromuscular junctions with motor neurons. At this stage they can be regarded as mature muscle fibers.

Genes annotated directly (4):
- MYOD1 (myogenic differentiation 1): involved in, ISS; ISS PMID:14762206
- RHOA (ras homolog family member A): involved in, ISS
- POPDC1 (popeye domain cAMP effector 1): involved in, ISS; IEA
- MEF2C (myocyte enhancer factor 2C): involved in, ISS

Genes annotated directly: involved in, IEA (8):
- CCNT2 (cyclin T2)
- CFLAR (CASP8 and FADD like apoptosis regulator)
- MYOZ1 (myozenin 1)
- NPHS1 (NPHS1 adhesion molecule, nephrin)
- SIX4 (SIX homeobox 4)
- SVIL (supervillin)
- VPS54 (VPS54 subunit of GARP complex)
- VRK3 (VRK serine/threonine kinase 3)

Genes annotated directly: involved in, IBA (5):
DMD, MSTN, FOXP2, MSC, MYOZ3

Further genes annotated to more specific terms (23):
- CHRNA1 (cholinergic receptor nicotinic alpha 1 subunit)
- FRMD4B (FERM domain containing 4B)
- RYR1 (ryanodine receptor 1)
- CHRND (cholinergic receptor nicotinic delta subunit)
- MYF5 (myogenic factor 5)
- SELENON (selenoprotein N)
- MYLK2 (myosin light chain kinase 2)
- KLHL41 (kelch like family member 41)
- MEGF10 (multiple EGF like domains 10)
- FOXL2 (forkhead box L2)
- ACTA1 (actin alpha 1, skeletal muscle)
- TCF21 (transcription factor 21)
- LEMD2 (LEM domain nuclear envelope protein 2)
- COL6A1 (collagen type VI alpha 1 chain)
- MYF6 (myogenic factor 6)
- DLL1 (delta like canonical Notch ligand 1)
- CAV2 (caveolin 2)
- MYOG (myogenin)
- EGR2 (early growth response 2)
- KLHL40 (kelch like family member 40)
- MYORG (myogenesis regulating glycosidase)
- PPP3CB (protein phosphatase 3 catalytic subunit beta)
- CNTNAP1 (contactin associated protein 1)

Identifier: GO:0007519
Parent terms: is a striated muscle tissue development; part of skeletal muscle organ development
Child terms with annotated genes: extraocular skeletal muscle development (1); branchiomeric skeletal muscle development (2); skeletal muscle cell differentiation (11); skeletal muscle tissue growth (4); skeletal muscle fiber development (10)
